# tumor of stomache deregulated

Organism: Homo sapiens
Source: miEAA, Published Diseases mature

microRNAs (187):
hsa-miR-323a-3p hsa-miR-323a-5p hsa-miR-655-3p hsa-miR-497-5p hsa-miR-148b-5p hsa-miR-339-3p hsa-miR-127-3p hsa-miR-1206 hsa-miR-487a-3p hsa-miR-135b-5p hsa-miR-340-5p hsa-miR-499a-3p hsa-miR-372-3p hsa-miR-1299 hsa-miR-100-3p hsa-miR-196a-3p hsa-miR-105-5p hsa-miR-138-1-3p hsa-miR-199b-5p hsa-miR-493-5p hsa-miR-505-3p hsa-miR-505-5p hsa-miR-1915-5p hsa-miR-197-3p hsa-miR-603
hsa-miR-302b-3p hsa-miR-424-3p hsa-miR-191-3p hsa-miR-922 hsa-miR-1271-5p hsa-miR-379-5p hsa-miR-219a-1-3p hsa-miR-1286 hsa-miR-485-3p hsa-miR-26a-5p hsa-miR-210-3p hsa-miR-34c-3p hsa-miR-1-3p hsa-miR-224-5p hsa-let-7g-5p hsa-miR-513b-5p hsa-miR-330-3p hsa-miR-570-3p hsa-miR-92b-5p hsa-miR-181c-5p hsa-miR-1253 hsa-miR-595 hsa-miR-92a-3p hsa-miR-1200 hsa-miR-337-3p
hsa-miR-151a-5p hsa-miR-519c-3p hsa-miR-17-3p hsa-miR-380-5p hsa-miR-1297 hsa-miR-631 hsa-miR-345-5p hsa-miR-876-5p hsa-miR-320b hsa-miR-142-3p hsa-miR-921 hsa-miR-223-3p hsa-miR-28-5p hsa-miR-1263 hsa-miR-145-3p hsa-miR-136-3p hsa-miR-320d hsa-miR-132-5p hsa-miR-101-5p hsa-miR-211-5p hsa-miR-324-3p hsa-miR-31-5p hsa-miR-218-1-3p hsa-miR-342-3p hsa-miR-147b-3p
hsa-miR-370-3p hsa-miR-18b-5p hsa-miR-142-5p hsa-miR-1288-3p hsa-miR-140-5p hsa-miR-122-3p hsa-miR-1261 hsa-miR-141-3p hsa-miR-574-5p hsa-miR-1291 hsa-miR-208a-3p hsa-miR-653-5p hsa-miR-181a-5p hsa-miR-153-3p hsa-miR-549a-3p hsa-miR-620 hsa-miR-212-3p hsa-miR-634 hsa-miR-769-5p hsa-miR-144-5p hsa-miR-548n hsa-miR-625-5p hsa-miR-489-3p hsa-miR-96-5p hsa-miR-662
hsa-miR-146b-3p hsa-miR-1256 hsa-miR-548a-3p hsa-let-7b-3p hsa-miR-18a-5p hsa-miR-320c hsa-miR-26b-5p hsa-miR-501-5p hsa-miR-24-3p hsa-miR-196b-5p hsa-miR-548m hsa-miR-106b-5p hsa-miR-17-5p hsa-miR-361-5p hsa-miR-526b-5p hsa-miR-130b-3p hsa-miR-376a-5p hsa-miR-302a-5p hsa-miR-423-5p hsa-miR-384 hsa-miR-9-3p hsa-miR-510-5p hsa-miR-1255a hsa-miR-1225-5p hsa-miR-425-5p
hsa-miR-512-3p hsa-miR-548c-3p hsa-miR-129-1-3p hsa-miR-552-3p hsa-miR-16-5p hsa-let-7f-5p hsa-miR-580-3p hsa-miR-487b-3p hsa-miR-134-5p hsa-miR-424-5p hsa-miR-568 hsa-miR-433-3p hsa-miR-1322 hsa-miR-217-5p hsa-miR-1272 hsa-miR-486-5p hsa-miR-630 hsa-miR-579-3p hsa-miR-302e hsa-miR-888-5p hsa-miR-520h hsa-miR-548g-3p hsa-miR-374b-5p hsa-miR-523-3p hsa-miR-488-5p
hsa-miR-542-3p hsa-miR-542-5p hsa-miR-1255b-5p hsa-miR-127-5p hsa-miR-24-2-5p hsa-miR-1282 hsa-miR-520d-3p hsa-miR-652-3p hsa-miR-187-5p hsa-miR-219a-2-3p hsa-miR-454-5p hsa-miR-1183 hsa-let-7a-3p hsa-miR-495-3p hsa-miR-659-3p hsa-miR-374a-3p hsa-miR-320a-3p hsa-miR-654-3p hsa-miR-499a-5p hsa-let-7d-5p hsa-miR-767-5p hsa-miR-558 hsa-miR-1184 hsa-miR-1246 hsa-miR-191-5p
hsa-miR-502-5p hsa-miR-1197 hsa-miR-412-3p hsa-miR-597-5p hsa-miR-1471 hsa-miR-491-5p hsa-miR-339-5p hsa-miR-572 hsa-miR-1268a hsa-miR-494-3p hsa-miR-548o-3p hsa-miR-556-5p
